Term: obstructive sleep apnea
Species: Homo sapiens
Database: DISEASES (Jensen lab), experiments channel; confidence from 1 to 5
Description: A sleep apnea that is characterized by repeated collapse and obstruction of the upper airway during sleep, which results in reduced airflow (hypopnea) or complete airflow cessation (apnea), oxygen desaturation, and arousals from sleep.
Identifier: DOID:0050848
Synonyms: obstructive sleep apneas; obstructive sleep apnea syndrome; OSAHS; Sleep Apnea Hypopnea Syndrome; upper airway resistance sleep apnea syndrome
Parent terms: is a sleep apnea

Genes annotated directly: confidence 1, TIGA (7):
- PPIL6 (peptidylprolyl isomerase like 6)
- GPR83 (G protein-coupled receptor 83)
- FTO (FTO alpha-ketoglutarate dependent dioxygenase)
- IZUMO1R (IZUMO1 receptor, JUNO)
- MRE11 (MRE11 double strand break repair nuclease)
- RPGRIP1L (RPGRIP1 like)
- CD164 (CD164 molecule)
